Relations of Homo sapiens UGT2B4 in curated interaction databases, through Pathway Commons

UGT2B4 interacts with STAT5A (BioGRID) [PMID 21988832].